Radio renal syndrome
Homo sapiens, Enrichr library Rare Diseases AutoRIF Gene Lists

Set type: genes associated with a disease
Resource: https://amp.pharm.mssm.edu/geneshot/

Genes (15):
- MAL (mal, T cell differentiation protein (MAL blood group))
- F2 (coagulation factor II, thrombin)
- WT1 (WT1 transcription factor)
- AFP (alpha fetoprotein)
- FMN1 (formin 1)
- POMC (proopiomelanocortin)
- SPINT2 (serine peptidase inhibitor, Kunitz type 2)
- GPT (glutamic--pyruvic transaminase)
- PAX6 (paired box 6)
- B2M (beta-2-microglobulin)
- ERH (ERH mRNA splicing and mitosis factor)
- CRP (C-reactive protein)
- GREM1 (gremlin 1, DAN family BMP antagonist)
- BAD (BCL2 associated agonist of cell death)
- OSCAR (osteoclast associated Ig-like receptor)
